Phenotype: Hyperorality
Species: Homo sapiens
Database: Human Phenotype Ontology gene annotations
Description: Hyperorality is a condition characterized by an excessive preoccupation with oral sensations and behaviors, such as chewing, sucking, biting, swallowing, and excessive mouthing of objects.
Identifier: HP:0000710
Synonyms: Hyperoralia; Mouthing
Parent terms: is a Tactile sensory seeking

Genes with this phenotype in their diseases (15):
- ATP10A (ATPase phospholipid transporting 10A (putative)): Angelman syndrome due to imprinting defect in 15q11-q13 (ORPHA:411515, occasional)
- CHMP2B (charged multivesicular body protein 2B): Behavioral variant of frontotemporal dementia (ORPHA:275864, very frequent); frontotemporal dementia and/or amyotrophic lateral sclerosis 7 (OMIM:600795)
- CRLS1 (cardiolipin synthase 1): combined oxidative phosphorylation deficiency 57 (OMIM:620167, 1/4)
- DCTN1 (dynactin subunit 1): Perry syndrome (OMIM:168605, 2/5)
- GRN (granulin precursor): Behavioral variant of frontotemporal dementia (ORPHA:275864, very frequent); GRN-related frontotemporal lobar degeneration with Tdp43 inclusions (OMIM:607485)
- MAPT (microtubule associated protein tau): semantic dementia (OMIM:600274); Behavioral variant of frontotemporal dementia (ORPHA:275864, very frequent); Pick disease (OMIM:172700)
- PRNP (prion protein (Kanno blood group)): Spongiform Encephalopathy with Neuropsychiatric Features (OMIM:606688, 5/9)
- PSEN1 (presenilin 1): semantic dementia (OMIM:600274); Behavioral variant of frontotemporal dementia (ORPHA:275864, very frequent); Pick disease (OMIM:172700)
- SHANK3 (SH3 and multiple ankyrin repeat domains 3): Phelan-McDermid syndrome (OMIM:606232, frequent)
- SNRPN (small nuclear ribonucleoprotein polypeptide N): Angelman syndrome due to imprinting defect in 15q11-q13 (ORPHA:411515, occasional)
- SQSTM1 (sequestosome 1): Behavioral variant of frontotemporal dementia (ORPHA:275864, very frequent)
- TMEM106B (transmembrane protein 106B): Behavioral variant of frontotemporal dementia (ORPHA:275864, very frequent)
- TREM2 (triggering receptor expressed on myeloid cells 2): Behavioral variant of frontotemporal dementia (ORPHA:275864, very frequent)
- UBE3A (ubiquitin protein ligase E3A): Angelman syndrome due to imprinting defect in 15q11-q13 (ORPHA:411515, occasional)
- VCP (valosin containing protein): Behavioral variant of frontotemporal dementia (ORPHA:275864, very frequent)

Genes in whose patients this phenotype was looked for and not seen (1):
- RNU4-2 (RNA, U4 small nuclear 2): neurodevelopmental disorder with hypotonia, brain anomalies, distinctive facies, and absent language (OMIM:620851, 0/49)
